microRNA set: programmed necrotic cell death (GO:0097300)
Species: Rattus norvegicus
Database: miEAA, GO Annotations indirect mature

microRNAs (1):
rno-miR-350
